# Nfatc1

Organism: Mus musculus (genes given as human orthologs)
Source: Harmonizome dataset JASPAR Predicted Mouse Transcription Factor Targets 2025
Set type: transcription factor
Association: target gene-transcription factor associations predicted using known transcription factor binding site motifs
Measurement: association by computational motif search

nuclear factor of activated T-cells, cytoplasmic, calcineurin-dependent 1. The product of this gene is a component of the nuclear factor of activated T cells DNA-binding transcription complex. This complex consists of at least two components: a preexisting cytosolic component that translocates to the nucleus upon T cell receptor (TCR) stimulation, and an inducible nuclear component. Proteins belonging to this family of transcription factors play a central role in inducible gene transcription during immune response. The product of this gene is an inducible nuclear component. It functions as a major molecular target for the immunosuppressive drugs such as cyclosporin A. Multiple alternatively spliced transcript variants encoding distinct isoforms have been identified for this gene. Different isoforms of this protein may regulate inducible expression of different cytokine genes. [provided by RefSeq, Jul 2013] (NCBI Entrez Gene Database, 4772)

Genes (2500):
SYCP3, SPIN2B, VN1R5, PRAMEF7, ZNF34, OR4C15, SSX4B, PRL, AADACL4, OR5P2, FBXW12, TAS2R14, MSANTD5, ALYREF, OR4A16, OR8K3, CSTA, DEFA6, MRGPRX1, OR2AG2, KRTAP4-3, CLDN34, IFNA7, SPOP, CISH,
H2AL3, OR8G5, CYP3A5, OR5B3, OR4B1, ZNF429, EIF1AY, SERPINB9, CHIA, TAS2R10, OAS1, SERPINA3, KLK1, OR4C6, GBP6, OR5H15, RASGRP3, CYP4F12, FAM9B, OR14C36, OR14A2, MRPS17, HSD3B1, MAGEA10, OR5AN1,
SLCO1A2, PRSS2, C1QTNF5, TRIM5, ZNF845, ANG, OR5AC2, KRTAP13-3, MAGEB6, CD200R1, OR2T5, KRTAP10-11, CCL21, OR2Y1, KLRC1, RNASE3, IFNK, LY6S, SULT2A1, KLRB1, CLEC2D, KRTAP4-5, OR10G9, OR7A17, OR8D1,
RDH16, NLRP9, STOX1, OR8H3, TAS2R13, OR4C46, OR4X2, OR7D4, SERPINA1, OR4K15, OR5L1, OR7G1, PLSCR1, SLC38A1, H4C15, S100A9, POTEA, OR10A3, SIRPB1, ABCB1, MNDA, RBMY1D, OR4D10, DYNLT1, IFIT1B,
OR7E24, AOC1, PCDHGA5, PCDHB5, CLEC4C, LOC107987479, OR2H1, AKR1B10, PCDHB4, H2BC13, SLC28A2, LDLR, HBA2, OR52R1, REG1B, TCL1B, CYP4F2, ZNF775, QPCTL, OR1S2, WNT8A, FAM171A1, UBE2Z, RIBC1, LOC112694756,
ENTPD4, TXN2, SLC12A6, SLC60A2, ALDH1A1, ACOT1, APOL3, PNKD, UNC93A, DCUN1D1, IFT70B, NOM1, OR4F17, PRDX5, PSME2, SLC22A9, SLC25A15, PAQR5, NLRP4, OR2AK2, CPA4, ERVFRD-1, OR5K2, LAMA4, CES2,
FPR2, SCGB3A2, SNRPD2, CD300C, OR5P3, TCEAL6, VWA5A, GSTM1, FEM1C, SERPINB6, MPZ, RNASE1, CSRP1, CCDC93, COPS3, SMC1A, SYCP2, MMAB, SPPL2A, XIAP, CD209, VHL, MRLN, SPAM1, THSD4,
OR10AG1, OR2W1, WNT16, RPS16, H2BC4, ARHGEF12, LRRC8C-DT, ASAH2, RNF220, JARID2, GPR174, KCNMB3, ODAD2, FGF9, OR11H7, ARMC3, DMTF1, SEPTIN10, IRAK1BP1, RETNLB, MMD2, OR52E4, NR1D2, RORA, ZNF892,
KDELR2, SSB, ABHD14A, KPNA2, CDC34, GNB1, KSR1, ZZZ3, BCL11B, RHEB, PPM1D, OR3A1, CDC5L, CDX4, PTRH2, ULK4, SELENBP1, PCDHB7, STT3A, OR52N2, SELENOP, FUNDC1, ADH7, SPCS3, CIMAP1D,
NGDN, PPP1R2B, NANOS3, CD1D, OR10AD1, OR51V1, OR5T2, CYP2A7, RAB29, OR7G2, OR5V1, OR5K3, OGFOD1, SLC9A7, VCAM1, ARHGEF7, LTBP3, CDC27, CHCHD5, SLC4A4, CACNA1E, LPA, ZSCAN18, CLDN7, OR10G2,
SPATA31F1, SLFN12L, MALL, SERPINB10, CCL7, NPR2, SNW1, CCR3, MIURF, UBE2U, PDZD9, CFAP90, RIMBP2, VN1R4, SLFN11, PCDHA4, GLYATL3, WDR77, APH1B, INTS9, SEC24C, PPP2R3C, LIPK, CNGA4, BHMT,
SOWAHC, CYP4V2, RAB35, PXMP2, FBXL15, EIF4A3, KIR2DL4, IL25, OR1J4, IL22, OR56A4, PRKAR1A, CCDC15, PPP4R3C, RBM41, POLK, PCDH10, CROT, DRD3, ELOF1, RNF19A, MAP7D3, MAGEB2, TSR1, ENOX2,
CALCRL, GRIK5, POLR1A, TSHZ1, MTCL3, ILDR1, RGS18, TAS2R46, SPNS1, IFIT3, MED31, STC1, MAGEB18, PCDHB16, ENY2, ENTPD1, OTUD7A, GAL3ST3, BAAT, ANXA5, OR8B12, KRTAP4-1, OR10A2, SERPINA2, CD59,
IRX4, RPL35, CARTPT, DUSP16, GJA5, ZNF112, FUNDC2, PSEN1, TMEM63C, ZMIZ1, BBIP1, ZNF800, ABHD14B, SPINK9, FAM236B, MMACHC, ZNF233, LDHA, R3HCC1, ABCA6, KLHL28, SLPI, REC114, TOGARAM1, SLCO6A1,
RNASE9, OR51B6, PRKD2, SFSWAP, ANKRD37, PARL, GDNF, HADHA, C4A, NIPSNAP3A, PFKFB1, FOXA1, FGD1, PAN3, CLTRN, RBM28, PTGS2, OTOP1, CTAG1B, OR51F1, NUDT21, DSCAM, STK24, GBP2, RPRD1A,
OR4S2, MYL4, POLE2, IDNK, LRRC3C, BNIP2, FYN, ATP2B4, CHGA, NHLRC3, METAP1, METTL8, RAB5C, SGPP2, KDM2B, RDH13, CDKAL1, SIKE1, TTF2, DCAF17, LHX2, UBL4A, KLHL22, C1R, CES1,
GZMB, DNMT3B, TMEM270, CCNI, COLEC12, CYP26A1, ATPAF1, OR6A2, SEPSECS, LMO3, FAM174A, RNF26, MYO9A, TMEM182, KRTAP11-1, ZNF212, ORAI3, NCBP1, KRT33A, RNF7, TTPA, ZNF724, CDIPT, SULT6B1, ORM2,
CHCHD6, NEIL3, TEX19, EREG, RBKS, PGPEP1L, DNAH7, OR6B3, CFAP54, OR4C16, PTGER2, STAT4, BABAM2, ACP4, VMP1, TRMT112, PRKD1, DEFB107A, ACBD6, ADAM22, ATP1A2, ATG4A, MUSK, LRRCC1, PCDHGC3,
VGLL2, DPH1, BCL2L12, DOCK8, CNOT12, TFAP2D, GIMAP5, CMC4, ZBP1, SPINT1, HLA-DMB, ACD, CAP1, NCSTN, IDS, THOC2, COPA, CNTRL, H1-6, NAT8, RARG, ACTR1A, DPYSL5, DNTTIP2, FAM178B,
FAM107B, KLHL40, TRIM43B, MAPK10, TNFRSF10D, CLCA4, ATP1A4, HSBP1L1, IFIT2, IL16, CCL27, GABRG1, MSANTD2, EFEMP2, OSMR, RHOBTB1, NOC3L, NLRP14, CHCHD4, C8A, HOXD8, OR5T3, MRPL44, OR7G3, TRIM26,
WDFY1, TAS2R42, MMP12, PTCHD4, TRIM45, PGAP1, DEGS1, FBXL7, TREM1, DNAJC5B, FRMD7, CTBS, OR5M3, NUTF2, MIPEP, CAPN6, PDZD2, RAB3C, PARVA, ITGAD, ADAM12, SERPINB1, ADIPOR1, RGS5, CDK2AP1,
ZNF274, COPS2, PCDHGA1, HAVCR1, OR9A4, EFHC1, PIN4, SULT1C4, CBR1, RSPH3, ERC2, MYL6B, NDUFA3, MSS51, PITPNM1, ZNF436, LZTS1, SEMA3C, LINC02268, ITGAM, SVOP, CNOT4, LHFPL3, KCNH8, BTBD10,
NPRL3, MED13, ZNF503, CAMKV, GJA8, AKAP9, CYCS, DTD1, ZNF444, DHFR, MIDEAS, KIF5A, SLC35H1, ZFP3, ATIC, PTGFR, PEX2, CS, FAM219B, AK8, ICAM1, TFB1M, OR5D16, DCAF8, KDM4D,
TTC3, SRSF7, FNTA, TBC1D24, DALRD3, MORC2, TAS2R38, PHF11, OSR1, CALML3, FSTL4, RHOJ, COX17, NLRP10, D2HGDH, TEC, HADHB, MED7, ZNF574, ECI2, MRPS35, ANO5, TECR, REG1A, BPNT1,
CLEC1A, PROS1, TCTN3, CTNND1, NRSN2, OR4C45, DGKB, EMC2, GFRA4, KITLG, MKLN1, IQUB, OR2T7, SEMA4A, H2AC4, OR8U3, BTBD19, TXNDC12, SUMO1, TIMM13, LARS1, ITGA2B, IFFO1, RELN, SCFD1,
RBMXL3, FEZF2, AK1, PAQR8, OR5AP2, GCM2, GALNT18, IGF2BP1, SMCO1, LIMD1, PLK4, BSX, SGK3, OR5F1, HECTD2, ROBO1, ZNF329, AKAP4, IMMP1L, ATP13A4, AKR1D1, PRRG1, ST3GAL6, SLC41A1, PABIR2,
GSK3A, CCDC89, SDC2, NUDT15, HMGN3, FHL5, KDM6B, VIPAS39, ADGRE1, EQTN, GCLM, COL4A6, CHEK2, VAT1L, MRPL13, ZNFX1, OR2AJ1, OR6C76, PACRGL, B3GNT3, CFAP91, CEP44, RWDD4, DCAF8L1, CAPN12,
GMNN, CD2BP2, PRPF38A, FBL, SLC25A2, IRGM, HOXA9, MED24, DARS1, MAPK1IP1L, PTBP3, NFKBIL1, G3BP2, ARHGAP44, PSMB2, NDUFAF4, IRAK3, METTL1, TOMM34, MAP3K15, AXL, CNTNAP2, LNX1, CCDC32, ATXN1L,
HEPACAM2, LASP1, KATNB1, HCN4, HOXC11, POLG2, VPS50, GLB1L3, ANTXRL, TSLP, NMT1, MAPK11, DCAKD, ICAM2, VRK3, ADH1B, STX12, UBXN2A, POLL, DPCD, CDH24, IP6K3, ZFP92, ACSM1, ATP6V0D2,
PCDHB9, TREM2, PAPLN, MAP2K1, GSDMC, CPLX2, OR10S1, DCC, NPY1R, SFRP4, NFATC4, LRRIQ3, TENM2, FPGT, SMARCA5, GC, DDX59-AS1, MTX1, H3C7, OR10H2, LY6L, PSMF1, CLEC9A, RANGAP1, LCA5L,
UGT1A6, SLC35A2, DES, MST1R, VSIG4, CDH8, ETV1, NASP, KLHL21, PDE8B, IRF5, ATF4, SENP8, NDP, HSPA5, BCL2A1, PTCH2, PSMD12, GATAD1, THNSL1, PPAN-P2RY11, AGR2, ANGPTL3, PGBD5, CHD6,
PLP2, UCN3, DLC1, SPATA24, IRAG2, NBDY, DEFB132, RILPL2, TAAR1, CCDC181, MAB21L2, NPHS1, OR9A2, CMTM2, AMER3, OR56B1, TBXAS1, KCTD5, THY1, SORD, CHD9, NUDT19, OXCT2, CA13, MED19,
OR2J2, OR6C65, RWDD1, IRAK4, MBLAC1, PUS7L, OR11H6, UTP23, EXPH5, OSTN, CYP4F8, CYLC2, ANO2, DNAAF6, CKS1B, DHX40, LRRC37A2, NANP, LRRC38, FGFR1, TNFAIP3, CYB5R4, NINL, TRMT13, PRP4K,
SUGT1, SMNDC1, CLYBL, XBP1, TXNL4B, TRPM3, DHX38, ABCB11, METTL9, PWWP3A, CYTH2, ZCCHC12, HEATR5B, ZFP62, PEX11A, UBIAD1, ACADS, MAGOHB, PLXNA3, RBM4, BCL7B, PPFIA1, MRPL41, VIT, CLDN5,
MRPL1, WDR93, NGEF, IMPG2, TGIF1, TCAP, OR8B4, CCDC24, ALDH3B2, AS3MT, ZKSCAN4, CARD6, OR8K1, OR5I1, IL17F, CLASP2, DSPP, ECHS1, DEFB105B, CLCN1, DPAGT1, IL11RA, AGTR2, DNAJC4, SMPDL3A,
RPS13, GIGYF2, PCDHB12, FSBP, IFNL2, CCR2, VSIG2, TTR, HS1BP3, BGN, POU2AF3, TYRO3, MCRS1, OTX2, ZIK1, USP8, CFB, LOXHD1, FCRLA, DCPS, LRP2, CDH18, OLFML1, IFI44, PCDHGB4,
CSPG4, FIGLA, KIF4B, CCDC28A, KCNJ13, USH2A, TSC1, G6PC3, DHRS9, SHKBP1, MS4A6A, RNASE6, UBASH3B, CFAP58, GMPPB, GRIN2B, ANKK1, CRX, PARP11, TMEM63A, RBMX, GABRA6, FNDC7, OR5C1, CCDC88A,
NAB2, TSSK3, PIGR, ST8SIA3, OR2A25, PCDHA2, ISG15, OR2A12, CST3, LAMTOR3, CNOT11, PROX1, DUSP4, FKBP7, ARID1A, CLEC10A, CIMAP1C, H3Y2, MGP, PLCD1, CRNKL1, NEDD1, CTNNA2, SULT1C3, SREK1IP1,
SLC28A1, NR2F2, IDH3B, HACD4, ENGASE, DLX4, GLRA2, PLSCR4, CMYA5, CCL8, FMNL3, SIX5, OR6C1, TPTE, SLC9A5, GABARAPL1, TRIP10, SPATC1, TSTD1, OR52P1, SPEM3, KBTBD4, TAAR8, SEC14L2, ZFP14,
NPW, CENPL, SLC16A12, CUL4B, NDUFS3, PTPRU, PSME1, DARS2, HAO1, PIGU, U2AF2, OXR1, BEX4, CXCR6, FLCN, SLX1A, ADAM23, CTDSP2, COLEC11, SNRPE, ZFPM1, MRPS25, TCF21, SNX11, DNAJC5,
NUBP2, VPS72, ANKDD1B, PRR23B, ERCC5, DBX1, PIK3C2G, DCAF11, GID4, TNFSF18, JOSD1, FOXQ1, TMPRSS11A, RNF150, ATM, SH3PXD2A, PDZK1IP1, ATP6V1A, HAP1, DMAC1, UTY, ASXL1, N4BP2L2, PDAP1, KIF6,
STBD1, EIF3A, ADGRV1, EIF2S2, LGALS3, CDK14, LRRC66, GTPBP4, CWC15, COX16, LY6G6F, REPS1, MVK, IZUMO1, PANX1, PLB1, SAMD12, HCFC1, MARS1, POGLUT2, SKA2, PLAC8, ERCC1, OR5D14, PAGR1,
FDCSP, PKLR, ATP6V0B, GALP, TECTB, RASIP1, RNF31, IFT80, COA3, FABP7, AADACL2, HPCAL1, MYBL2, MAGEB5, HID1, YPEL1, CCN4, H3C13, NOTCH1, CPA2, SDE2, ARMCX3, MLC1, WFDC10A, DNAJB1,
PXDN, DCAF12, CSTB, TNFSF9, DNAJA4, ZFYVE28, PCGF2, SHISA2, SRFBP1, UHMK1, PLCXD3, TXLNA, CFAP99, TOR1AIP2, CMKLR2, CHST10, RCE1, MS4A1, URAD, CLEC4D, PGK2, SPATA6, PTGIR, OR2V2, RAD21L1,
RBMXL1, NSUN7, NSD1, KRT19, PLA2G4D, CRYBG3, IPO8, AKR1A1, TMX1, TNMD, STAG2, CD34, GRM1, TWIST1, ETV2, TPCN2, LRRIQ4, PMEL, SHB, RDH11, EPS8, CXCL9, CEPT1, GIMAP8, DRAM2,
SLC16A3, SLC15A2, DUSP10, MREG, DACH2, TSGA13, PGAM4, ENTHD1, CCM2L, IMPDH2, SMN1, HECA, GLI1, DNAL1, TSPAN1, TBC1D30, GBP4, MEGF11, RIPOR3, CPLANE2, DIPK1C, CXADR, MAB21L1, FOXP1, HSPB7,
XPO1, NIP7, PPP1R9B, COG8, MRPL30, SPRY2, GAREM2, H2AB2, MSMB, KIFC2, YWHAG, RICTOR, DSE, HSCB, CDH15, NPTN, AQP3, PRNP, RAB8A, TPK1, PPY, AHSA1, KCNK10, WARS2, RAMP2,
DLL4, MROH2B, EIF4G1, DUSP12, AMBRA1, UNC13D, CRBN, ASPDH, OR52A5, MS4A4E, DNAJC5G, BTN3A3, ZNF780A, RUNDC1, ZBTB11, BBS4, POLR2A, DEPTOR, TLR3, MIA, SLC9A2, APOLD1, PABPC3, OBP2B, GLI3,
TACR1, PGRMC2, SLC35A5, PCDHGC5, OR13H1, CDKL2, F3, XKR6, DOK7, CWC25, LDB2, RCAN2, TMOD3, GPAT4, XRCC4, PPIH, BPIFA1, NPAS3, AGPAT5, SPINT4, POLR1D, ZNF561, GAD2, C1S, PCDH8,
ESRRG, SLC5A2, ELF4, PPP1R15A, LRP1B, PLEKHA4, PMP22, MYC, TEDDM1, GFUS, PLPP3, CFAP157, CIMAP1A, DRC11, PLA2G6, TMEM108, WRN, NEUROD4, AXIN2, ETV3, MRPL23, PPP2R5D, KHDC1L, FBXO8, RPL27A,
NPAT, TRAPPC11, MATN4, YTHDF2, SASS6, LIN52, BCR, TUB, PHLPP1, CHKA, ALKBH1, ALDH6A1, ETF1, CHD7, NME5, SLIRP, NVL, RPF2, VDAC1, NFIA, MTCH2, TMUB2, ZYG11B, ALPK1, EXOSC4,
FGF13, KIF18A, RPRD2, METTL15, ZFP36L1, ERLIN2, MFAP4, UTP15, PCDHB2, MMS22L, MALSU1, ANKRA2, PI4KB, LHFPL7, ZNF593, BMS1, TAF9, ITGB3, CXCR1, ZP3, OR13A1, ECT2L, PCDHB15, SNX27, LIME1,
VWA3A, OLFML3, BAG4, ARHGEF9, GTF2A1, NEFL, ELMOD3, FAM181B, TCAIM, NUDCD1, HMGN5, CCSER1, LSM1, FA2H, PLEKHG1, RETSAT, QPRT, TBX20, YTHDF1, HIVEP2, PYROXD1, FASTKD1, DOK2, RLIM, EEF1AKMT3,
CRYBA1, RAD51B, CSPG5, ARL11, ZBBX, PFKFB2, TMC8, TTLL9, TRA2A, NUDT9, PRELP, SMARCAL1, GRHL1, PTER, MAD2L1BP, STXBP1, SAT2, ESR1, TCF20, OR2L13, TBC1D9, NOSTRIN, ZPR1, LPIN2, SPATA46,
CRIPTO3, UTP14C, DOCK11, DLL3, TMEM109, TIGIT, POLR1B, NKD1, RBPMS2, KHDRBS2, TIMM9, RNASEH1, PRPS1L1, KIAA0586, RPL23, CNIH4, JRK, ATP5F1D, KARS1, DCX, LHX8, HOXA2, RBM25, CHERP, TUBB,
TMSB10, FOXO4, TGM1, GRIK1, SENP7, PKN2, SUSD1, E2F7, GRHL3, SWT1, ZCWPW1, BBS5, TLR8, COG1, PRR18, BMPR2, RDH5, TRIM38, MTF2, PLPBP, ATP5F1E, FCSK, BUB1B-PAK6, LHFPL6, INTS12,
DMTN, INTS3, GCNT3, NLGN2, DHRS13, CCDC184, CCDC22, TMEM208, MMP1, AGBL5, NEUROD6, ADAMTS18, HOXB8, HOXB3, FAM110A, MX1, EIF5, OR12D3, AP3D1, SYNJ1, RPS11, PDE9A, OR2A14, CFTR, SRGAP2,
ARL8B, UBXN11, SOD3, TPGS1, BCAS3, FOXG1, MAGED1, ZNF189, MRPL50, TANGO2, AKAP3, MYOCD, USP49, IGIP, KRI1, TIRAP, BSPH1, CNBD1, SEC22B, FBXL4, OR4C11, ARAP1, ATP5MGL, B3GAT3, IGBP1,
NANS, MRPL39, TMEM259, TP53INP2, RTP2, H2AC20, ZFP42, ZNF496, ZGLP1, LIN7A, OTC, BRDT, UGT3A2, OR4D11, ARHGEF6, SYTL3, OR8K5, NCK2, OR10D3, LMBRD1, MDM4, CAPNS2, TEX13B, BAHD1, TMEM14A,
MBNL2, SPAG17, FAM3B, PCDHA9, PTGFRN, ADAR, SEMA3E, VWCE, ASIC5, RSBN1L, ZC3H7B, RTL8C, CFAP418, H1-8, ABCB5, LRRC10, NFATC1, SSR1, PTGES2, TARS2, CCDC158, OR9Q2, BPIFA3, POU3F4, TRPM8,
ZNF395, NFRKB, IL23R, ZNF286A, USP54, INS, HES3, OR13F1, CD79B, MIB1, HJURP, ZG16, GPX2, HACL2, TFAP2E, PLAC8L1, CDPF1, DNPEP, VPS53, MRPS16, SUPT20HL2, ITPKB, INPP5K, GTF2A2, ATOX1,
TECTA, PER2, PLAG1, ESRRB, ZBTB41, ZDHHC8, PLXDC2, PIK3C3, ASB7, TMEM126A, SEMA4F, RTTN, TNFRSF11A, VCAN, TLCD3A, TMEM200B, OSTM1, MRPL10, SEC14L3, WDR1, CCNDBP1, SV2B, LRRC46, NEK5, DNAJC24,
ALOX15B, NR2E1, FAM117A, LRIG3, TARDBP, CEP152, TMEM100, MRPL45, NR1H4, SDHAF4, ZNF580, ATP13A1, SLC25A12, BIK, FAABTP, CABCOCO1, SH3KBP1, STRC, CRABP1, OR8B3, DAW1, PPP1R14C, SEC14L1, IL19, CALHM3,
NRARP, EVA1C, EXTL3, CCL24, ONECUT1, AZIN2, SLC27A2, PAOX, SLITRK1, PIK3C2B, LDAH, SLC30A10, MMP3, GLT6D1, RCC1, OR51Q1, CIB3, GPNMB, TGM3, RALB, RNF141, PYGM, NPEPPS, PLS3, DCST1,
TMEM52B, ADAMTS19, CSNK2A3, TREML1, NUDT14, RFTN2, OXCT1, TLK2, SLC39A1, OLFM4, CCDC148, OR4K5, IQCC, PKP4, NOXO1, MUC1, OR8A1, LRRTM3, SLC6A1, LAX1, MLLT10, CD93, RAET1G, E2F5, PPP2R5A,
CALCA, CATSPERG, IVNS1ABP, SLAMF7, DMKN, FAM217A, HADH, RAB38, ENKUR, JADE1, STX19, SEC63, OR6N2, CAVIN2, RIGI, VEGFD, MARCHF10, MARCHF4, CIMIP7, OR56B2, SLC36A3, BOK, MPHOSPH9, BCL2, NPLOC4,
AOAH, NFKBIZ, MORN4, ARL6, PIDD1, FBXO47, OR5W2, SNX30, PROSER3, TAGLN3, STK16, TESPA1, MGME1, GABRB1, FYCO1, RBFA, APOE, SMYD5, ZNF385B, WDFY2, MRFAP1L1, ADAM29, ZC2HC1A, GDAP1L1, GLB1L,
NOLC1, CD3E, TPH2, PSRC1, EXOC2, GABARAP, ITIH6, ACY3, ATG4B, SYNDIG1, MRPL24, NT5E, TMEM200C, ATP8B4, TAF1B, FAM229A, CPB1, MOGAT1, BRMS1L, OR10Q1, PLEKHB1, SFXN3, ASPN, GABRA4, MPPE1,
KCNJ8, LMO2, AFAP1, FN3KRP, CCL2, FREM3, CASP2, ZDHHC9, PCDHB3, ZFP57, PLIN4, SPOPL, GLYR1, SCG3, SLC6A4, DEFB103B, EIF2B2, TMEM144, SF3B3, NTRK1, BAD, NDUFS5, ZNF280C, PPP1R42, LRP12,
ARF4, SMARCA1, OST4, CUL2, MRPL9, RBMX2, POGLUT1, GZMA, SLC45A2, ZAN, SLC11A2, ORC6, AP3B1, ZNF121, TAS1R3, LGSN, CNTN6, LAMTOR5, CYLC1, SLC2A7, RAD18, ADGRG2, VGLL4, UBN1, GPX6,
ST6GALNAC3, BMPR1B, NIBAN3, SGO2, DYNLT2B, MTRFR, SYSRN, TEX50, DUSP13A, PPT1, VPS28, SPRYD7, FOXF2, CD247, CTSW, DLX6, USP6NL, GADD45B, IGF1, HTR1F, KRTAP5-11, RUNX1T1, B4GALT7, ZMYND15, ATXN10,
ACAD10, SLCO1C1, ZPLD1, POLR1E, RNASEL, SDC4, PNLDC1, GAD1, NRXN2, BACH2, TMEM216, PGAP3, SLC15A4, LRCH3, CPT1B, EPPIN, ZEB2, MAL2, SIM2, CYB5B, COL3A1, RNF144B, SEM1, LRMDA, MINDY4B,
RTL4, TEKTL1, TMED8, ZNHIT2, TSPYL1, MAP7, CPSF4L, JMJD7, TBC1D20, HNRNPUL2, SNX19, OPHN1, CACUL1, GYS1, CAMSAP2, ZBTB33, PFDN4, MCM4, EHD1, TANC1, CUL3, METTL4, FOXC1, NDUFB10, CERT1,
NAA50, MPND, ISY1-RAB43, MSANTD3-TMEFF1, ACTR3, TJP2, TPD52, PCOLCE2, COX7A2, ARHGAP1, TMEM38A, DYNC1I2, ANKRD53, CYP24A1, SHOC2, IL20RA, FIS1, AQP2, ACOX1, CD177, B4GAT1, GABPB1, GXYLT2, UBC, PTBP2,
NOL12, MEIG1, CENPQ, PFDN1, SREBF1, COX15, NKG7, RBM7, TRAM1, GOSR2, EML6, IL17RE, MRPL55, ZNF668, SCMH1, GNL3, CUTC, ADAMTS6, CDH5, WEE2, RNASE4, BRCC3, ZNF25, CLSTN3, ARHGAP19,
PBRM1, GATA4, BUD31, PROC, AHCYL2, PRRC1, MAIP1, ACP3, IFT56, ILF2, MRGPRG, FBF1, EAF1, RAPGEF6, USP9Y, SLC6A20, AQP11, NEIL2, VTI1A, SHISA9, VARS2, ABTB2, LHFPL5, TNF, PLCG2,
LMNB2, PLA2G4E, CTNND2, OR56B4, XYLT1, GPATCH11, NRG2, TMEM220, WHAMM, RAD52, FAM110C, MB21D2, MSI2, ZBTB38, GAPDH, CACNB3, ATF3, TCAF1, ARSJ, ZNF711, MRPL53, HYAL3, HES7, LNX2, USP28,
NR1H2, TSSK4, IL36G, CCDC17, MC1R, EGF, CNTFR, CHEK1, GINS4, MPPED2, TSTD2, BZW2, GOLM2, DCAF1, ARK2C, GCNT1, TRIML2, TTC29, TTC23, PYY, PLA2G2A, RFC2, LRRC4, RRM1, CTXN2,
CHRNA6, MRPL11, MROH9, PCDHGA3, CDH19, ITSN2, CIPC, PLET1, ITM2C, WDR43, SCML2, UBL5, DDX60, ZC3H14, NSUN2, SEMG2, ZGPAT, PLA2G4A, KPNA4, KIF4A, DEFB110, FZD8, CSF3R, ACKR4, GPER1,
SLC9B2, GLMN, TTC34, CORIN, CD226, GALM, SMC4, HSPE1, FAM81B, ABRACL, ZNF266, RNF39, GRN, MYO1E, ZFAND6, HYDIN, GNG11, DPPA3, CRIP2, SLC9C2, LYNX1, MYCT1, MSN, NPSR1, EPB42,
FGD3, PDE6C, CD96, RIT2, AKAP7, GTF3C2, PCDHA5, OAS2, ISOC2, CLIP4, FGGY, TLR2, OPCML, FAM186B, OOSP1, FGFBP1, SOAT1, SLC48A1, COMMD4, ELOVL1, KCNQ1, PNLIPRP2, HTATSF1, WASHC5, ZUP1,
FAM237B, PLPPR2, RTL3, CFAP97D1, SPDYE21, SMIM35, FOXL3, GGA1, ELAC2, BCL2L14, PLD2, TMEM178B, INF2, TCEANC2, BUB3, DPM2, TCTN1, SYNE2, SMARCE1, BARHL2, PCF11, DDX10, WNT5A, INSIG1, TBC1D8B,
RBM6, SLC30A3, SERPINE1, IKBKE, MADD, ZNF740, RASL10B, SLC25A11, HSPA8, CGAS, MARCHF6, MAP3K21, FBXL14, PTPN11, HLA-DQB2, OR52N4, FCER1G, FCER1A, PSMB6, MARCO, ADAM18, NDEL1, DAGLB, SPTA1, KLHL10,
GPHRA, ADIPOR2, NKX6-3, SLC25A33, SLC38A7, IBSP, CTSO, UBAC2, CHCHD2, WNK3, TSR2, TAAR2, C8B, PTPN20, VRTN, PSMG3, CHCHD10, FBXO40, TRMU, ATRNL1, COX7B2, OSCAR, SNAPC5, CEBPZ, CKAP5,
IL20RB, RNASE10, VPS25, DNAJC18, MPLKIP, THTPA, KLHL1, PSMD5, LCE5A, CUEDC1, MRGPRE, ARHGAP29, CCL23, ACRV1, LLGL1, ENDOV, MARCKS, HLTF, NEK9, OMG, OMD, CEACAM18, TMEM59, TMEM54, TWF1,
EPX, CEP72, BLVRA, SMOX, ANXA8L1, NDUFAF7, TMEM45A, PTPN1, AGBL4, A1CF, PIAS4, SYS1, PPP1R3B, CDCP2, CDC23, CD109, NSFL1C, PRDX3, PRDX1, EIF2S1, PRSS22, RTEL1, DNAH2, KANSL1, SPAG6,
MYL1, DPYSL4, DENND4C, DENND6A, EVI5, TRPC5OS, DDX23, SPINK13, KIF2C, DTNA, DAB2IP, WSB2, RPS6KA5, TNS3, TPM1, ZFAT, KIF20B, ZNF551, SDF2, AP2S1, DNASE2, TCAF2, LYZL6, ALPK2, SWI5,
ATP1B1, NOL3, LYVE1, CCBE1, SKOR1, NME3, KATNAL1, OSR2, OR10A4, SCARB2, TNFSF14, NCF4, NANOS1, SPINK6, IL22RA2, IMPA2, OR51G2, ADHFE1, PI16, OR5B12, SLC26A7, AGTRAP, ATP6V1D, EGFLAM, SUCLA2,
DNM3, COL4A5, ATP6V0E2, CPPED1, PCLO, ADAM30, DOT1L, FPR1, OR7C2, MEDAG, KCNG4, OR8D2, UQCC2, LRIT2, MSRB2, OR6K2, HSPB6, C1QTNF1, CREB3L4, ADGRB3, STK25, FOXI2, RAI14, PDPK1, VPS33A,
REP15, GPR37L1, THBS3, RAB37, TPP2, CNIH1, UBN2, GPR34, RCAN1, FAM13C, SELENOK, SELENOW, PCNX4, PTGR3, CIBAR1, ODAPH, RLIG1, DPEP2NB, CATSPERH, CHST1, CPEB4, MZB1, ENO1, NKAIN1, UNC5D,
ATP7B, CDC42EP1, ELP4, LSAMP, CYTH4, FAT1, IFFO2, CHCHD3, CDH17, SYNPO2, DNTT, STAT5A, PROSER2, OR10Z1, OR9I1, HMGCS1, ADAM2, PABPC4L, SERPINB11, SYN3, OPRK1, ESRP1, DHX8, CLIC1, GAB2,
OR8U1, DYNC1LI1, PHC1, DUSP22, SLTM, PIP4K2B, ALOX5AP, C5AR1, JPH4, STARD5, MSH4, ANXA2, TAS2R41, OR52I1, NLRP3, DBNDD2, CCDC90B, TCF7, AREG, NABP1, GALK2, FLOT2, SLC10A6, TENM4, INTS2,
GSTT2, CYP27B1, CLCN5, GRPEL1, TUFT1, GPR101, ADAT3, NUDT13, ZBTB37, FBXW2, FLII, ATN1, LBP, SNX5, DLAT, MED18, RSPO3, ASB10, TAOK3, PID1, SLC25A46, RNF167, IPCEF1, MYRF, DUX4,
NUAK1, SLC6A8, PDE6G, SDHAF3, EIF2AK2, MCEMP1, ERBB3, E2F2, SECTM1, GAST, ZNF638, IL9, SLC45A3, MSMO1, SLC12A2, CDKN2A, GLIPR1L1, PGLYRP3, SYCE1L, SRP9, ZYX, MSH3, OR52M1, STON1, ASZ1,
LTV1, PCCA, UNC119, ARMC9, ATG3, COMMD6, OR51E1, CXCL10, NRDC, CEP43, TMEM275, CALHM5, GREP1, ACKR5, SERPINB3, KCTD16, H6PD, SIPA1, UPF2, KRT6C, AUP1, CLEC4F, POM121, PSMD2, PHKB,
ARL14, FAM120C, NDUFB9, FBN2, RASSF2, RFX6, PCDH7, MTERF1, HCCS, HYAL2, DDX42, NELL2, MEP1B, ZDHHC15, DDX49, SERTAD4, ITFG1, TMEM233, DUS2, NPFF, TATDN1, OPN3, HSPA12B, USP46, TAFA5,
MARK2, KBTBD2, UTP3, SYPL1, TSPAN6, PCNP, RARRES1, UGP2, SLC9A8, SH3GLB1, ATP11B, UQCC6, SYT7, FLRT2, IL15, PRKDC, SALL4, PRSS8, AFG3L2, ABCD3, HAX1, APPBP2, RAB13, CUTA, LRP10,
RERG, DDX18, GOLM1, ELFN1, RAB33B, BRIP1, CCDC77, SAFB2, KCNF1, CAMKMT, SPECC1, IPO9, MOXD1, SEC24D, LFNG, HAUS6, RSPO2, XCL1, NOL8, EPHX3, TP53RK, UQCRFS1, ZCCHC4, UBAP2, GRAMD1C,
SND1, TENT2, STN1, BBOF1, SPMAP2L, LMBR1L, NEIL1, ATRX, VPS52, DNAJB4, ANXA6, TOP2A, EDEM2, NDUFS4, RPS18, COG3, MNMIP1, OGFR, MRI1, NIT1, ANKRD33B, ERICH2, HS3ST1, ACSM5, PARN,
PAFAH1B3, CLCA2, CACNA2D3, EIF3E, DYRK2, DCLRE1B, LRRIQ1, PFDN2, AVPR2, NAA10, NDUFA2, HENMT1, LRRC8D, ANGPT1, PARK7, ARHGAP4, ING4, PI4K2B, CNOT1, ID2, MRC2, ARX, BBLN, ECRG4, PEDS1

Link: https://ncbi.nlm.nih.gov/gene/18018
